Organism: Homo sapiens
Source: Enrichr library DisGeNET
Set type: genes associated with a disease
Resource: https://www.disgenet.org

Genes (69):
ATM NHP2 NOP10 MIR1184-1 DKC1 GJB6 CYP1A1 PROM1 CYP1B1 KRT6A ACD MRPL28 NXT1 PTBP1 MIR31 CDKN2B ABCB6 GSTM3 MT-CO2 SIK1B TNF RBMS3 KRT6B GSTT1 TERC
XRCC1 TINF2 ALDH1A1 SETBP1 PNO1 EGFR MEFV NEUROD1 PTGS2 FERMT1 IL1B CTC1 MGMT NAT2 SRRM2 CXCL8 RTEL1 USB1 KRT4 KRT16 TP53 KRT17 PARN WWOX KRT14
BCL2 GSTM1 ERCC2 GSTM2 SUB1 DLEC1 LIG4 TUBB4B SAT1 WRAP53 OGG1 GJB2 EZH2 AXIN2 CDKN1B TERT CCND1 SIK1 KRT5

Set: Leukoplakia, Oral
